# PMC4258093 F1

Organism: Homo sapiens
Source: Enrichr library PFOCR Pathways 2023
Set type: genes read from a pathway figure of a published paper
Resource: https://pfocr.wikipathways.org/

Genes (9):
SGK3, PTEN, TSC2, RHEB, PDK1, MTOR, TSC1, RICTOR, IRS1

Study: PMC4258093
